Cell type: Neural cells, Embryos
Species: Homo sapiens
Database: singleCellBase
Subtypes: Neural stem/progenitor cells pax6
Papers: Precocious neuronal differentiation and disrupted oxygen responses in Kabuki syndrome
Tissue: Embryos

Markers, PMID 31465303 (3):
DCX HES6 MAP2
